Set: MARK4
Organism: Homo sapiens
Source: Harmonizome dataset KEA Substrates of Kinases
Set type: kinase
Association: substrate-kinase associations from low-throughput or high-throughput phosphoproteomics data
Measurement: association by data aggregation
MAP/microtubule affinity-regulating kinase 4. This gene encodes a member of the microtubule affinity-regulating kinase family. These protein kinases phosphorylate microtubule-associated proteins and regulate the transition between stable and dynamic microtubules. The encoded protein is associated with the centrosome throughout mitosis and may be involved in cell cycle control. Expression of this gene is a potential marker for cancer, and the encoded protein may also play a role in Alzheimer's disease. Pseudogenes of this gene are located on both the short and long arm of chromosome 3. Alternatively spliced transcript variants encoding multiple isoforms have been observed for this gene. [provided by RefSeq, Dec 2010] (NCBI Entrez Gene Database, 57787)
Link: http://www.ncbi.nlm.nih.gov/gene/57787

Genes (5):
CRTC2 MARK4 PRKCG PRKCI STK11
